positive regulation of endodermal cell differentiation
Macaca mulatta, Gene Ontology annotations

Any process that activates or increases the frequency, rate or extent of endodermal cell differentiation.

Identifier: GO:1903226
Synonyms: positive regulation of endoderm cell differentiation; up regulation of endoderm cell differentiation; up regulation of endodermal cell differentiation; up-regulation of endoderm cell differentiation; up-regulation of endodermal cell differentiation; upregulation of endoderm cell differentiation
Parent terms: is a positive regulation of cell differentiation; is a regulation of endodermal cell differentiation
Regulates: positively regulates endodermal cell differentiation
Aspect: biological process
Evidence codes: IEA electronic annotation

Genes annotated directly (1):
- MACROH2A1 (macroH2A.1 histone): involved in, IEA
